# intracellular copper ion homeostasis

Organism: Homo sapiens
Source: Gene Ontology annotations
Aspect: biological process
Evidence codes: IBA biological aspect of ancestor; IDA direct assay; IEA electronic annotation; IMP mutant phenotype; ISS sequence or structural similarity; NAS non-traceable author statement; TAS traceable author statement

A homeostatic process involved in the maintenance of a steady state level of copper ions within a cell.

Genes annotated directly (14):
- ABCB6 (ATP binding cassette subfamily B member 6 (LAN blood group)): involved in, ISS; IEA
- ANKRD9 (ankyrin repeat domain 9): involved in, IMP PMID:24522796
- APP (amyloid beta precursor protein): involved in, ISS
- ARF1 (ARF GTPase 1): involved in, IMP PMID:21034850
- ATOX1 (antioxidant 1 copper chaperone): involved in, TAS PMID:9430722
- ATP7A (ATPase copper transporting alpha): involved in, IMP PMID:16397091; IMP PMID:28389643; IBA; IEA
- ATP7B (ATPase copper transporting beta): involved in, TAS PMID:16554302; IBA
- CCDC22 (CCC complex scaffolding subunit CCDC22): involved in, IMP PMID:25355947
- COX19 (cytochrome c oxidase assembly factor COX19): involved in, IMP PMID:23345593
- CP (ceruloplasmin): involved in, IDA PMID:14623105; IDA (has input copper(1+)) PMID:14623105
- MT2A (metallothionein 2A): involved in, TAS PMID:6719135
- PRNP (prion protein (Kanno blood group)): involved in, NAS PMID:16004966
- SCO1 (synthesis of cytochrome C oxidase 1): involved in, IEA
- SCO2 (synthesis of cytochrome C oxidase 2): involved in, IEA

Shown not to apply (1):
- SLC30A10 (solute carrier family 30 member 10): involved in, IDA PMID:25319704

Identifier: GO:0006878
Synonyms: cellular copper ion homeostasis
Parent terms: is a intracellular monoatomic cation homeostasis; is a copper ion homeostasis
